Compounds and their targets, Probes & Drugs
Organism: Homo sapiens

APD668: KCNH2 (biochemical pActivity 5.52); CYP2C9 (biochemical pActivity 7.0); GPR119 (agonist; biochemical pActivity 8.57; cellular pActivity 6.74)
PD190295: KCNH2 (biochemical pActivity 5.54); SCN5A (biochemical pActivity 6.14; cellular pActivity 6.14); SCN9A (biochemical pActivity 6.21; cellular pActivity 6.21)
PD089953: KCNH2 (biochemical pActivity 5.54; cellular pActivity 5.54); ADRA1A (cellular pActivity 5.66); HRH3 (biochemical pActivity 9.17; cellular pActivity 8.32)
PD190302: KCNH2 (biochemical pActivity 5.55); SCN9A (biochemical pActivity 6.59; cellular pActivity 6.58); SCN5A (biochemical pActivity 6.34; cellular pActivity 6.34)
PD241813: KCNH2 (biochemical pActivity 5.56); HRH3 (biochemical pActivity 7.62; cellular pActivity 8.7)
PD090843: KCNH2 (biochemical pActivity 5.57); CNR1 (biochemical pActivity 8.44; cellular pActivity 8.45)
PD199148: KCNH2 (biochemical pActivity 5.57); USP7 (biochemical pActivity 9.49; cellular pActivity 7.22)
CVN-424: KCNH2 (biochemical pActivity 5.58); GPR6 (inverse agonist, agonist; biochemical pActivity 8.03; cellular pActivity 7.62)
PD083312: KCNH2 (biochemical pActivity 5.58); INSR (cellular pActivity 6.49); ALK (cellular pActivity 8.09)
CJ 033466: KCNH2 (biochemical pActivity 5.59)
PD190285: KCNH2 (biochemical pActivity 5.61); SCN5A (biochemical pActivity 6.92); SCN9A (biochemical pActivity 7.1)
PF-04455242: KCNH2 (biochemical pActivity 5.62); OPRM1 (cellular pActivity 7.6); OPRK1 (biochemical pActivity 8.92; cellular pActivity 8.72)
PD083964: KCNH2 (biochemical pActivity 5.64); AURKA (biochemical pActivity 8.0)
PD082229: KCNH2 (biochemical pActivity 5.64); CCR5 (cellular pActivity 9.22)
BTK inhibitor 16 [PMID: 30122225]: KCNH2 (biochemical pActivity 5.66); CYP2C8 (biochemical pActivity 7.0); BTK (inhibitor; covalent; biochemical pActivity 9.15; cellular pActivity 8.01)
PD082660: KCNH2 (biochemical pActivity 5.68); CCR2 (cellular pActivity 7.68)
PD082233: KCNH2 (biochemical pActivity 5.68); CCR5 (cellular pActivity 9.4)
BRD7929: KCNH2 (biochemical pActivity 5.68); PF3D7_0109800 (biochemical pActivity 6.8)
PD182058: KCNH2 (biochemical pActivity 5.6; cellular pActivity 5.6); HTR2A (cellular pActivity 7.82)
PD189814: KCNH2 (biochemical pActivity 5.7); CACNA1C (biochemical pActivity 4.72); EPHX2 (biochemical pActivity 8.15; cellular pActivity 7.89)
PD081713: KCNH2 (biochemical pActivity 5.7); HDAC1 (cellular pActivity 7.85)
PD190299: KCNH2 (biochemical pActivity 5.72); SCN5A (biochemical pActivity 6.11; cellular pActivity 6.11); SCN9A (biochemical pActivity 5.92; cellular pActivity 5.92)
RG7800: KCNH2 (biochemical pActivity 5.75)
PD182059: KCNH2 (biochemical pActivity 5.75; cellular pActivity 5.75); HTR2C (cellular pActivity 7.34); HTR2A (cellular pActivity 8.92)
PD181666: KCNH2 (biochemical pActivity 5.8)
PD046696: KCNH2 (biochemical pActivity 5.8); CYP3A4 (biochemical pActivity 4.58); MET (biochemical pActivity 8.26; cellular pActivity 8.52)
PD083036: KCNH2 (biochemical pActivity 5.8); HDAC3 (cellular pActivity 5.02); HDAC1 (cellular pActivity 8.4)
PD181701: KCNH2 (biochemical pActivity 5.82)
NOT Receptor Modulator 1: KCNH2 (biochemical pActivity 5.82); NR4A2 (cellular pActivity 6.66)
PD084744: KCNH2 (biochemical pActivity 5.83); HDAC3 (cellular pActivity 5.06); HDAC1 (cellular pActivity 8.1)
PD194373: KCNH2 (biochemical pActivity 5.85); CTSK (biochemical pActivity 6.0); CTSC (inhibitor; covalent; biochemical pActivity 7.4; cellular pActivity 8.0)
BMS-903452: KCNH2 (biochemical pActivity 5.85); GPR119 (modulator; biochemical pActivity 7.85)
Morphothiadin: KCNH2 (biochemical pActivity 5.87; cellular pActivity 6.07)
NIBR189: KCNH2 (biochemical pActivity 5.8; cellular pActivity 5.8); GPR183 (antagonist; biochemical pActivity 7.96; cellular pActivity 8.07)
PD217395: KCNH2 (biochemical pActivity 5.91); SLC6A4 (biochemical pActivity 7.06); HTR2A (biochemical pActivity 7.24)
PD242206: KCNH2 (biochemical pActivity 5.92); HRH3 (biochemical pActivity 8.6)
BY13: KCNH2 (biochemical pActivity 5.96); CYP3A4 (biochemical pActivity 5.56); NCOA3 (degrader, binding agent; cellular pActivity 6.75)
PD190363: KCNH2 (biochemical pActivity 5.96); SCN5A (biochemical pActivity 6.33; cellular pActivity 6.33); SCN9A (biochemical pActivity 6.36; cellular pActivity 6.36)
PD190372: KCNH2 (biochemical pActivity 5.96); SCN9A (biochemical pActivity 5.8; cellular pActivity 5.8); SCN5A (biochemical pActivity 6.23; cellular pActivity 6.23)
SENAZODAN: KCNH2 (biochemical pActivity 5.98)
